iModulon: PuuR iModulon
Species: Escherichia coli K-12 MG1655
Database: iModulonDB, dataset precise278
Regulator: PuuR
Function: Putrescine catabolism
Category: Miscellaneous Metabolism
Overlap with the known regulon: precision 100%, recall 100%
Method: independent component analysis of an RNA expression compendium
Expression variance explained: 0.09%

Member genes:
- puuP (b1296): putrescine:H(+) symporter PuuP [Amino acid transport and metabolism]
- puuA (b1297): glutamate-putrescine ligase [Amino acid transport and metabolism]
- puuD (b1298): gamma-glutamyl-gamma-aminobutyrate hydrolase [Function unknown]
- puuR (b1299): DNA-binding transcriptional repressor PuuR [Transcription]
- puuC (b1300): gamma-glutamyl-gamma-aminobutyraldehyde dehydrogenase [Energy production and conversion]
- puuB (b1301): gamma-glutamylputrescine oxidase [Amino acid transport and metabolism]
- puuE (b1302): 4-aminobutyrate aminotransferase PuuE [Amino acid transport and metabolism]
